Ulnar polydactyly of fingers
Homo sapiens, Enrichr library DisGeNET

Set type: genes associated with a disease
Resource: https://www.disgenet.org

Genes (76):
AKT3, ALX3, ARL6, B9D1, B9D2, BBIP1, BBS1, BBS10, BBS12, BBS2, BBS4, BBS5, BBS7, BBS9, BMPR1B, CC2D2A, CCND2, CD96, CEP290, CFAP418, CSPP1, DDX59, DHCR7, DYNC2H1, DYNC2I1,
DYNC2I2, DYNC2LI1, EVC, EVC2, FLNA, GDF5, GLI2, GLI3, GPC3, GPC4, HOXA13, HYLS1, IFT172, IFT27, IFT80, INPP5E, KIF7, LBR, LMBR1, LZTFL1, MBTPS2, MEGF8, MKKS, MKS1, NEK1,
NPHP1, PDE6D, PIK3R2, PORCN, RAB23, RPGRIP1, RPGRIP1L, SC5D, SDCCAG8, SETBP1, SHH, SMOC1, SUFU, TBX3, TCTN2, TCTN3, TMEM107, TMEM216, TMEM231, TMEM67, TRIM32, TTC8, WDPCP, WDR35, WNT7A,
ZNF141
